DNA polymerase processivity factor activity
Macaca mulatta, Gene Ontology annotations

An enzyme regulator activity that increases the processivity of polymerization by DNA polymerase, by allowing the polymerase to move rapidly along DNA while remaining topologically bound to it.

Identifier: GO:0030337
Synonyms: processivity clamp
Parent terms: is a enzyme activator activity
Aspect: molecular function
Evidence codes: IBA biological aspect of ancestor; IEA electronic annotation

Genes annotated directly (2):
- PCNA (proliferating cell nuclear antigen): enables, IBA; IEA
- POLG2 (DNA polymerase gamma 2, accessory subunit): enables, IBA; IEA
